Organism: Rattus norvegicus
Source: TISSUES (Jensen lab), knowledge channel; confidence from 1 to 5
Aspect: BrendaTissueOBO

Genes annotated directly: confidence 4, UniProtKB-RC (5):
Adam15, Erbb2, Erbb4, Jag1, Pmp22

Term: sciatic nerve
The largest nerve of the body: origin, sacral plexus-L4-S3; it leaves the pelvis through the greater sciatic foramen; branches, divides into the tibial and common peroneal nerves, usually in lower third of thigh; distribution-see individual branches, in this table; modality, general sensory and motor.
Identifier: BTO:0001221
Parent terms: is a nerve
